Transcription factor: NKX2-4 (NK2 homeobox 4)
Species: Homo sapiens
Database: ChEA3 tissue library, muscle
Content: genes co-expressed with the factor in samples of this tissue

Co-expressed genes (300):
HOXD13 CRYGD NKX2-8 NMU KLRG2 PRDM13 BARHL2 CKMT1B ZIC5 CDC25A CKMT1A CAMKV HMX2 MNX1 RNF138 SPDYC RPS2 RRM2P3 MZT1 MAP7D2 PARP1 ZIC2 RPS4X RBM11 RP5-862P8.2
EXO1 RFC3 SLAIN1 MAGEB2 AC007919.18 NKX2-2 RFC5 LBR DHFR FOXG1 TP73 CDC7 RP11-819M15.2 NKRF PRELID1P1 DUSP9 SMIM45 GFI1 RADX EN2 HPRT1 NUP205 PDX1 RDM1 HMGN2
MAD2L1 AP000936.1 E2F6P4 ESX1 ASF1B CRYGFP YWHAE AC091654.7 DMBX1 HMGN1P35 FANCI RRP1B AGK ALG6 SFTA3 RNASEH2A NCAPD3 CDC45 NUP210 PLAC1 CDC6 BLM FOXB1 SCML2 USP1
ANKRD34B CALCB NCAPG2 BEX5 GLB1L2 DLX4 NUP133 ZCCHC12 OLIG2 AD000091.3 E2F2 ZBTB33 MYBL2 DTL SRP9 DARS2 FOXC1 RUMY4 MIS18A NUP62CL CDT1 NKX2-1 H2BW1 SLC27A2 DCLRE1A
MCM2 MCM4 CCT4 GLA SMC1A GLO1 XRCC6 IRS4 TLX3 HAUS6 CD19 HMX1 RAD54L ERCC6L RPSA SNRPB SP9 RPL36A RP6-24A23.6 BCOR PYGL CCDC117 GINS1 RP11-423H2.1 C1QBP
RAB6D SHISA8 RFC2 BEND4 COCH CDCA5 PTGES3 FOXRED2 PCNA RUMY2 FANCD2 ESPL1 FANCA GMNN MAGEB18 CDK2 MAPK8IP2 CSE1L RRM1 RUMY1 CKS1BP3 TIMELESS FBXO5 ZWINT GLDC
HDAC1 RP11-889L3.4 HMGN2P6 HEY1 BORA INTS14 TICRR RP11-665C16.8 UTF1 PRPS1 EEF1G FEN1 CSNK1E MCM10 PMAIP1 HNRNPA2B1 CA8 RPL39 SERBP1 HNRNPA1 GLS2 SYNGR4 PSPC1P2 HBQ1 NCAPH
RBBP7 MSH2 GSTM3P1 POLA2 SLC35B4 RP11-746P2.3 NDC1 GEMIN4 F12 LMX1B GART CITED1 RPA2 ERO1B RP5-1009N12.1 CDK1 TMEM106C BIRC5 POU3F2 GRID2IP NUP160 CLPSL2 RAD51AP1 MCM3 MCM6
DONSON RHOV C9orf40 UPF3B LARGE2 CARMIL3 MTFR2 NEMP1 RRM2 THOC3 RHOXF1P3 CASP2 OTX1 EDARADD FIGNL1 RHEBL1 DSN1 GRK6 MCM7 HOXD10 KRT222 SCML1 PPP1R8 GAL INTS7
HMGN2P18 NUCKS1 CCNE2 CENPH RPRD1A SPINK2 GTPBP3 TUBA1B POU4F1 PRSS16 GPR27 MYT1 RBBP4 CBY2 HNRNPA1P26 CDCA7 SASS6 BRCA1 TROAP SSRP1 CNOT6 PKMYT1 FBL NUSAP1 ZNF24
SNX10 PRR14 DEPDC1 NKX1-2 TOMM20 CCSAP RHBDL3 HMGN2P31 NT5C3B NEIL3 SLC18B1 JPT2 DDX12P UBA2 EMX1 RP11-599J14.2 GPR180 FOXM1 PAX9 ARHGAP19 RNF40 PRC1 FANCG RPL7A RAC3
PRIM1 SLC25A10 PSAT1P1 HMGN1 ZBED10P ZIC3 BEX2 HSP90AA1 SLC25A5 ARHGEF39 FAM199X TFAM FAM89A TUBG1 TAF5L PABIR2 SFXN1 GPRASP2 EIF5AL1 RPL4 UBE2C RPL8 NUP155 PKN3 SF3B3
